# carnosine N-methyltransferase activity

Organism: Macaca mulatta
Source: Gene Ontology annotations
Aspect: molecular function
Evidence codes: IBA biological aspect of ancestor; IEA electronic annotation

Catalysis of the reaction: S-adenosyl-L-methionine + carnosine = S-adenosyl-L-homocysteine + anserine + H+.

Genes annotated directly (1):
- CARNMT1 (carnosine N-methyltransferase 1): enables, IEA; IBA

Identifier: GO:0030735
Parent terms: is a S-adenosylmethionine-dependent methyltransferase activity
